MPO Gene-Phenotype Associations
Organism: Mus musculus (genes given as human orthologs)
Source: Harmonizome
observed phenotypes of transgenic mice collected from mouse phenotyping studies

## clavicle hypoplasia
Genes: RUNX2, SP7

## increased splenic marginal zone lymphoma incidence
Genes: TP53

## increased pancreas adenoma incidence
Genes: BHLHA15, CUL9, MEN1, PRDX1

## abnormal renal protein reabsorption
any anomaly in the process in which proteins are taken up from the collecting ducts and proximal and distal loops of the nephron (Mammalian Phenotype Ontology, MP_0011445)
Genes: CLCN5, SLC15A2

## increased mouth tumor incidence
greater than the expected number of neoplasms in the mouth tissues, usually in the form of a distinct mass, in a specific population in a given time period (Mammalian Phenotype Ontology, MP_0003750)
Genes: ATP2A2, GON4L, GPX7, MDM2, PER2

## abnormal tracheal smooth muscle morphology
any structural anomaly of the smooth muscle lining the trachea (Mammalian Phenotype Ontology, MP_0002284)
Genes: ANO1, NCF1, SHH

## abnormal cochlear basement membrane morphology
any structural anomaly in the continuous basement membrane found within the membranous labyrinth of the cochlea, known to extend from the limbus, down to the inner sulcus, across the basilar membrane, up to the external sulcus to the spiral prominence and radiating into the spiral ligament ensheathing the root cell processes (Mammalian Phenotype Ontology, MP_0004598)
Genes: COL4A3, MYO7A

## abnormal melanocyte proliferation
anomaly in the ability of the a melanocyte cell population to undergo expansion by cell division (Mammalian Phenotype Ontology, MP_0010741)
Genes: GRM1

## absent neutrophils
absence of the immature or mature forms of a granular leukocyte that in its mature form has a nucleus with three to five lobes connected by slender threads of chromatin, and cytoplasm containing fine inconspicuous granules and stainable by neutral dyes (Mammalian Phenotype Ontology, MP_0011689)
Genes: GFI1

## abnormal circulating copper level
any anomaly in the blood concentration of copper (Mammalian Phenotype Ontology, MP_0006348)
Genes: ATP7A, ATP7B, STEAP3

## increased axial mesoderm size
greater than average size of the part of the middle of the three primary germ layers of the embryo which includes the prechordal mesoderm and the chordamesoderm and gives rise to the prechordal plate and to the notochord (Mammalian Phenotype Ontology, MP_0012274)
Genes: DRAP1, FGFR1, PLPP3, TCF7L1

## absent cartilage
absence of the nonvascular, resilient, flexible connective tissue found primarily in joints, walls of the thorax, and tubular structures, but which also comprises most of the skeleton in early fetal life (Mammalian Phenotype Ontology, MP_0002898)
Genes: COL9A1, FOXC2, SHH

## absent endometrial glands
absence of the simple or branched tubular uterine glands (Mammalian Phenotype Ontology, MP_0009097)
Genes: BMPR1B, HOXA11, IGF2R, LHCGR, WNT7A

## abnormal rosenthal canal morphology
any structural anomaly in the winding tube of the bony labyrinth that makes two and a half turns about the modiolus of the cochlea; it is divided incompletely into two compartments by a winding shelf of bone, the bony spiral lamina (Mammalian Phenotype Ontology, MP_0004305)
Genes: POU4F3, S1PR2, TGFB2

## increased basal cell carcinoma incidence
greater than the expected number of a slow-growing, invasive, but usually non-metastasizing neoplasm that originates from basal keratinocytes in the epidermis, occurring in a specific population in a given time period (Mammalian Phenotype Ontology, MP_0004208)
Genes: MLH1, MSH6, TOM1L2

## abnormal renal sodium ion transport
any anomaly in the directed movement of sodium ions (Na+) by the kidney (Mammalian Phenotype Ontology, MP_0011442)
Genes: CLDN2, CYP4A11, NPPA, NR3C2, SGK1, SLC12A3

## double outlet right ventricle, ventricular defect committed to aorta
a form of DORV in which a ventricular septal defect is located just below the aorta; the left ventricular outflow is directed toward the aorta, resulting in aortic oxygen saturations that exceed pulmonary saturations; pulmonary stenosis is also often present (Mammalian Phenotype Ontology, MP_0011666)
Genes: ODAD2, DCTN5, DNAH11, MEGF8, PRICKLE1

## uterine hemorrhage
presence of bleeding in the uterus; often in response to failed pregnancy (Mammalian Phenotype Ontology, MP_0004898)
Genes: FGA, FGG, FSHR, ITGB3, PRDM1

## abnormal pituitary gland weight
anomaly in the average weight of the compound gland suspended from the base of the hypothalamus (Mammalian Phenotype Ontology, MP_0008937)
Genes: CDKN1B, CSHL1, DRD2, GHR, PRL, WWOX

## meibomian gland atrophy
acquired diminution of the size of the sebaceous glands embedded in the tarsal plate of each eyelid, associated with wasting as from death and reabsorbtion of cells, diminished cellular proliferation, decreased cellular volume, pressure, ischemia, malnutrition, reduced function or malfunction, or hormonal changes (Mammalian Phenotype Ontology, MP_0001345)
Genes: HR, SCD, SOAT1

## brain vascular congestion
obstruction of the normal flux of blood within the blood vessel network of the brain (Mammalian Phenotype Ontology, MP_0010022)
Genes: CLEC1B, PROS1

## abnormal right renal artery morphology
any structural anomaly of the major vessel which arises off the side of the abdominal aorta, immediately below the superior mesenteric artery, and supplies the right kidney with blood (Mammalian Phenotype Ontology, MP_0011318)
Genes: BMP5, FOXC1

## increased klrg1-positive nk cell number
increase in the number of KLRG1 positive NK cells that represent a maturation subset of NK cells and is linked to NK cell proliferation (Mammalian Phenotype Ontology, MP_0012767)
Genes: BACH2

## increased urinary bladder weight
greater than average weight of the distensible musculomembranous organ that serves to collect and store urine excreted by the kidneys compared to controls (Mammalian Phenotype Ontology, MP_0011799)
Genes: CALD1, HTR3A, SLC7A9

## abnormal circulating complement protein level
deviation from the normal levels of the serum proteins that act sequentially to allow for the direct killing of microbes, the disposal of immune complexes, and the regulation of other immune processes (Mammalian Phenotype Ontology, MP_0010215)
Genes: CFH, LYN

## prostate gland hyperplasia
overdevelopment or increased size, usually due an increased number of cells in the prostate (Mammalian Phenotype Ontology, MP_0000659)
Genes: AKAP12, CYP19A1, PTEN, SCRIB, TMPRSS11A, WDR77

## heart right ventricle hypoplasia
underdevelopment or reduced size of the heart right ventricle, often due to a reduced number of cells (Mammalian Phenotype Ontology, MP_0010422)
Genes: CFC1, CNTRL, HAND2, NEK8, PITX2, TMEM67

## decreased circulating interleukin-2 level
reduction in the amount in the blood of a soluble substance elaborated by antigen- or mitogen-stimulated T-cells which induces DNA synthesis in naive lymphocytes (Mammalian Phenotype Ontology, MP_0008600)
Genes: FOXN1, IRF1, NFKB1, STAT4

## decreased respiratory mucosa goblet cell number
reduced number of the cells of the respiratory epithelial lining that produce and secrete mucins (Mammalian Phenotype Ontology, MP_0010862)
Genes: FPR2, IL33, SERPINB4, SPDEF

## syndromic hearing loss
a form of progressive hearing loss that is usually associated with malformations of the external ear and other inherited signs and symptoms (Mammalian Phenotype Ontology, MP_0004750)
Genes: ATP2B2, EMX2, IGF1, LMX1A, MARVELD2

